# Sciatic Nerve Palsy

Organism: Homo sapiens
Source: DisGeNET, curated associations
Class: Disease or Syndrome

Associated genes (4):
- CALCA (calcitonin related polypeptide alpha): score 0.30; CTD; 1 papers
- RARA (retinoic acid receptor alpha): score 0.30; CTD; 1 papers
- RARB (retinoic acid receptor beta): score 0.30; CTD; 1 papers
- RXRA (retinoid X receptor alpha): score 0.30; CTD; 1 papers

UMLS: C0751925
